Factor: ZSCAN20 (zinc finger and SCAN domain containing 20)
Species: Homo sapiens
Database: ChIP-Atlas target genes
Method: ChIP-seq peaks within 1 kb of the transcription start site, averaged over public experiments; at most 1,000 genes are listed

Genes ranked by mean peak score (1000):
NPAS4, KLHL12, HSPE1-MOB4, HSPE1, HSPD1, P4HB, UBR5, NUDT9, HSP90AB1, ZNF227, KBTBD6, RPA2, HSPH1, SLC33A1, PAN2, SLC31A1, FKBP15, ZNF225, MMACHC, CCDC163, MVB12A, ZCCHC8, PEX2, TBX3, RNF43,
CNOT8, ZMYM6, IQSEC3, GPR180, UIMC1, CSNK1G3, XKR7, URGCP, UBE2D4, TSACC, CCT3, KIF11, HSPA1B, PSD3, AURKAIP1, PSMG1, SLC71A2, GTPBP3, PBX1, ARMC5, HSP90AA1, DNAJB4, ATL1, EIF3F, HNRNPA2B1,
CBX3, CHMP5, BAG1, SKAP2, TM2D2, ADAM9, RNPEP, VPS25, INTS4, XPNPEP3, ST13, TLCD1, NEK8, SLC71A3P, PHF21A, STIP1, SPTLC2, VMP1, PTRH2, ZNF571, ZNF540, DDIT4, ZNF350, TARS1, ZNF791,
ZNF490, HNRNPAB, TBX18, SDHC, MRPL17, MRPL24, PALS1, OTUD7B, TXNDC9, EIF5B, LRRC20, HTR5A, FBXO22, PSMA6, MRPL48, BOD1L1, MICA, PRKAA1, MFN2, TLN1, CREB3, MAT2B, APP, HINFP, WSB1,
RAB4B, CELSR3, DEDD, URB1, MXI1, SERPINH1, OXA1L, DDX18, LYSMD3, JAK1, FAM24B, VEZT, FGD6, FANCL, ATF7IP, GCFC2, KLHL18, KIF9, DENND5B, TCP1, MRPL18, CMTM3, STRN3, AP4S1, MTRNR2L2,
FHIT, ADAM17, SRFBP1, SCRT1, PTMA, FBXL20, EPHA7, RRS1, RABL6, ZNF318, PTGES3, DIS3L2, SPATS2L, PTGR2, ENGASE, L1CAM, USP53, ARHGAP5, SGPL1, TMEM60, PHTF2, UQCRH, LRRC41, UBTD2, ETAA1,
MORC3, NOP9, DHRS1, SERTAD3, PRNP, CPLX2, MRPL1, GLRA1, PEX11B, TMEM267, BCDIN3D, NUP205, GIPC1, NR6A1, STOX1, PLXNA2, PNKP, SLC4A2, CDK5, TMEM33, GPR137, TM9SF2, TMEM161B, TPT1, PPIP5K1,
PLK2, DHPS, HSPA8, N4BP2L2, RAB37, RNF41, DUS4L-BCAP29, DUS4L, COG5, SESN3, RALGPS2, HBS1L, TMEM263, RARS2, ORC3, CCDC167, UFM1, FAM13A, SCOC, HNRNPUL1, ANKRD13B, ME1, DBF4B, AP3B1, SHOC1,
DDX59, KIAA0040, SAMD13, CAMK2D, WWTR1, MCC, NUDCD2, HMMR, TSLIG1, RBBP4, TMEM242, PCNX3, MAP3K11, TRIP6, UGGT2, RBBP9, ARFGAP2, C19orf12, ALDH18A1, ZNF34, TMBIM4, NME1-NME2, NME1, ATF3, SESN2,
RBM28, RIPK2, ZNF518A, ZNF226, BAHCC1, TP53RK, NFIA, RFC5, NECAB3, EFNB3, UBXN6, MTRNR2L8, CSRP2, ALDH3B1, SLC50A1, BAZ2B, ARL15, HOXC6, SGTA, CNN3, BDH2, SNAP25, RBM23, FPGS, HOXB3,
HSD17B11, H2BC26, H2AC25, ZNF547, TRAPPC2B, CWC25, RBFOX2, RNF5, AGPAT1, H2BC18, YTHDF2, SCRT2, RBMS3, NFIC, ANXA2R, MRPL33, KLHL20, NECTIN2, ZFAND2B, CNOT4, TEN1, SEH1L, ACOX1, RAVER1, CREBL2,
EPHA10, EIF5A, WDR11, CENPA, TIGD4, ARFIP1, BAG3, USPL1, HMGB1, ITGB1, RHPN1, OR1F1, BARHL1, FMNL2, TFAP2A, GINS3, CARD8, ARRDC3, H3C2, CEP120, SAMD8, OLIG2, LOC100129484, LDHB, RGMB,
FDFT1, ABT1, MEF2C, KIF7, APBA1, SATB2, CTDSP2, DACH1, DHX9, MEAF6, PHB2, NUBP1, RANBP3, DUS3L, SPOUT1, CHORDC1, LGALS1, EMP3, BST1, DNAJA1, APTX, NUDT4B, C16orf46, TRMT2A, RANBP1,
ARRDC4, NAA40, ADAMTS3, PTCH2, TUFT1, SHC1, CKS1B, E2F3, PIN4, DDOST, FNDC1, GNAI2, NEURL4, CLOCK, MTMR9, GOLPH3L, EMC9, LPIN3, PCSK5, CHGB, CDC73, ARID4A, MAP3K7, SPAG17, DNAJC6,
CTTNBP2, ARHGEF12, SWSAP1, PFN1, EIF2AK4, CDON, ANKEF1, WBP4, ELF1, NPAS3, HSCB, HEXB, CHEK2, JUND, NUP133, SLC35B3, CFLAR, NFIB, RABEPK, FBXO8, CEP44, TNPO3, PGM2, MRC2, ASPHD2,
UBA5, ACAD11, MAPK8IP2, ADPGK, MATR3, PNPLA8, TLCD4-RWDD3, TLCD4, LHFPL5, NGRN, KIF5C, MED21, MESD, DKKL1, RPS20, MRE11, ANKRD49, EPM2A, SMPDL3A, MR1, RAI14, MANEA, PTCH1, KLHL25, H2BC13,
H2AC13, SMIM29, GRIPAP1, PHTF1, QTRT1, MAPK1IP1L, ATP2A3, OPA1, CHRNB2, MLEC, VPS72, TDRKH, DPH5, FBXO5, IFNAR1, ZNF641, TBC1D22A, PGM1, SCRN1, TMEM17, TBC1D9, RNF145, PHC1, XPO1, JMY,
CCDC92B, ITGB3BP, EFCAB7, AP2B1, SLC12A5, HELB, TYW2, MAP3K6, USP48, SMAD1, LYRM1, DCUN1D3, ZFPL1, MORC4, CDCA5, RAB10, BCL2L13, WRN, PURG, HES7, XAB2, LAMA4, KRT13, CRIP2, GOLPH3,
CORO1A, NTSR2, CHAC2, BMAL1, HPCA, CAST, SF3B4, LRIG3, MRPL22, FBXO30, PRICKLE4, FRS3, ATP5F1E, MLLT11, CDC42SE1, C12orf57, TCEAL9, RTTN, GEMIN2, TRA2B, PPM1E, NFILZ, KLF3, SLC1A3, NEIL2,
HPGD, TIAM2, MX1, SEC24C, DLAT, CASP8, ARMC7, AHNAK, HJURP, FANCG, MLF1, TBCCD1, DCAF1, CDC42BPA, CFAP90, BMPR1A, PRKG1, PEX16, CRY1, TXNRD1, FER, ADIPOR1, ABLIM1, LDHA, KMT2A,
ERLIN1, ENPP5, ANXA7, MAT2A, BTRC, RAD54L2, GABARAPL1, LIMA1, PIPOX, TRIM56, TRIM26, CEP85L, TOPORS, TZMP1, AP4E1, UCHL5, RO60, PTPRN, ZNF436, SNRNP48, PYROXD1, CXorf58, TSHZ2, CCNDBP1, MMP24,
COA6, BPTF, AKT3, STARD4, NLGN1, PRKAG2, SOS1, HOXB13, KLF11, RAD51D, NFATC2, DDX42, CCDC47, VSNL1, PRKDC, MCM4, H3C4, H2BC7, H2AC7, PIBF1, EED, DIS3, TSLP, SHLD1, G6PC3,
VPS33B, FRYL, MINDY1, TSC22D1, UBQLN2, TAF7, NAA50, UNC45A, VCL, TPM1, ACER2, MKLN1, ITGB3, SLC25A21, CCPG1, PIERCE2, ALDH16A1, AARS2, TMEM181, DMRT3, AXL, CDKN2A, ACOT9, TXNIP, PTCD1,
KATNA1, CPSF4, MAPT, C9orf72, MYL6, SOX5, NEMF, GDAP1L1, SIX5, CFAP20, ARIH2, CDK11A, CHRM4, H4C5, PDE4A, NPPB, COMMD1, CCT4, SCGN, RGP1, GBA2, ACTR1B, LCA5, SBNO2, FBXO27,
CYB5R4, BIRC5, IMPDH1, CNTNAP1, CCR10, ZDHHC21, SLC30A3, MAP3K20, DCUN1D5, USP43, MAGT1, VPS13A, SINHCAF, DSE, SRRM3, VDAC1, FUZ, TTC21B, HNRNPA0, RREB1, EBF2, CDK11B, UTP11, ZNF608, NFATC4,
RBM34, ASPH, RNF130, ANK1, ZNF195, ATP11B, ATF4, GRM2, DBR1, TEP1, SMG8, CREB5, MGAT5, CARNMT1, MTRFR, RORA, OGDHL, CTNND1, PAIP1, RPS24, PCNA, IARS1, GALNT7, PGBD5, PFDN2,
NIT1, SLC39A3, SEZ6L2, ASPHD1, WRAP53, TP53, STAT2, IRF3, CXCL3, BCL2L12, ATF6, PIK3R4, FASTKD4, HES3, COX16, SLC19A1, BEND7, PEX12, VGF, RASA3, DHRS4, PDK1, GALNT13, PFDN1, UBE2T,
NEK1, COMMD3-BMI1, COMMD3, SEZ6, GMEB1, PIH1D2, NKAPD1, ZNF48, KANSL1L, COPS5, TRIM44, NXT2, MARK1, CCDC88A, DLX2, SST, PIH1D1, TNKS2, PGAP1, ITGA5, FANCM, FYN, TSC22D4, MARCHF3, KAAG1,
H4C2, DCDC2, UNC80, PIGM, COPB1, ASXL1, LMAN1, RPL7, RDH10, RAD52, POT1, KIF2A, GPRIN3, POLR3A, ATP2C1, DLG1, TIAL1, PCNX4, EFNA1, GULP1, VPS4B, LMNB1, HPF1, ELOVL5, PTPN18,
GDF5, CEP250, CARD6, LANCL1, CPS1, PRKCSH, CDK5RAP2, ODAD3, FTL, ABRACL, GNPAT, FSAF1, ZBTB26, AUNIP, PSPH, DYRK3, CHEK1, CCT6A, RIOK1, GRM1, CAGE1, NEDD8-MDP1, NEDD8, GMPR2, POLG2,
NR3C1, AP2M1, MAF, HNRNPF, GUCY1A1, JMJD1C, SLC7A8, ATF2, RFK, DHRS3, RIMOC1, DCAF6, BICDL1, MTUS1, TMEM255A, ACTRT3, KCNK12, PGBD4, LSM4, EMC7, ARHGEF37, VWC2L, INAFM1, CYP2R1, BEST1,
RPL23A, AP3B2, TCF4, MTHFR, XRCC5, STMN3, CCDC43, KMT2C, EPS15, CITED2, FOS, SYNDIG1L, PPP2R1B, AP2A2, METTL6, EAF1, GPR161, RNGTT, CCDC126, TRIM16L, AMD1, CCT2, CCDC28A, BOLA1, TIGD1,
EIF4E2, SAP18, MTHFD1, PTPRG, DZIP1, CUL2, TMEM69, HIBCH, HADHB, HADHA, MTMR11, ARHGAP20, WNK1, TPBG, ZFP91, LPXN, FAM221A, OGA, DOCK11, AMN1, WDR74, PMS1, ORMDL1, PARM1, DENND4A,
PTGFRN, UBOX5, FASTKD5, OPLAH, BMF, TYMSOS, TYMS, SNX1, SLC7A11, GADD45B, CHMP4C, HS3ST3A1, TRIM13, ZNF223, DOLPP1, SCAMP5, NUP160, SNRPB2, PUS10, PEX13, ARHGEF7, WDHD1, TULP3, SOCS4, CLK4,
NUTM1, NOP10, NCOA7, LEMD3, ABL1, GTF3C3, GLYATL1, NBR1, STK25, ME2, VARS2, LRIF1, PPID, STAT6, TAGLN2, NFKBIA, MCM6, ZNF773, HSPB1, AP3M2, PBXIP1, IL17RD, HRH3, TMED5, CCDC18,
ZNF224, ENPP1, DYNC1LI1, SDCBP, MRPL19, GPR146, NID1, DOCK5, BRD2, SIRT4, RAB31, BRF1, TES, RHBDD2, PDE4C, TPH2, RBM17, IRF2, ZCCHC7, SACK1B, PSMB2, KDM3B, SYNGR2, SLC45A4, SLC13A4,
RUNDC3A, ABCB1, TSPAN19, PPAT, PAICS, LRRIQ1, ETS2, XRN2, BMS1, BCL2, RFC1, IKBKG, ZNF703, RABEP2, H4C15, H4C14, DCLRE1B, AP4B1, LRRIQ3, CMKLR2, FPGT-TNNI3K, FPGT, MBNL2, ARHGAP39, SPAG4,
CDCA7, ODC1, SERINC3, HSD17B8, UBR1, KCNH6, CCDC93, NDUFAF5, ESF1, TMEM168, RAMAC, HMGA1, CNOT1, ANXA4, AAK1, FAF2, ATXN1, ANP32E, PHF1, ZDHHC17, PGD, NME2, CLK1, CLCN3, WASHC4,
SVOP, SRP19, MS4A8, TEX19, NTRK2, ZSCAN12, TPK1, PDZD8, POLR2J3, GCAT, CCDC117, SNCA, DEDD2, DCTN1, TXNL4B, DHX38, TMCO6, UACA, LGR4, RPL37, PPP3CB, PLAT, JUP, DNM3, CHGA,
SERTAD1, HBP1, CRH, SAXO1, RRAGA, PABIR1, DYNLT3, LAP3, RPL23, OPA3, ZFYVE27, SRRM5, SPOP, POLR3B, CAAP1, RSU1, CDIP1, SERPINB1, CENPF, PARP4, CNNM1, SPTSSA, H4C12, VPS29, TTC23
